Organism: Saccharomyces cerevisiae S288C
Source: Saccharomyces Genome Database phenotype annotations

Genes whose perturbation gives this phenotype (2):
- ACC1 (acetyl-CoA carboxylase ACC1): unspecified, classical genetics PMID:9688262
- BPL1 (biotin--): unspecified, classical genetics PMID:9688262

Phenotype: chemical compound accumulation: absent (short-chain fatty acid)
Parent terms: is a chemical compound accumulation: absent
